phosphatidylinositol-3-phosphate biosynthetic process
Homo sapiens, miEAA, miRPathDB GO Biological process mature

microRNAs (1):
- hsa-miR-152-3p
